tRNA wobble guanine modification
Rattus norvegicus, Gene Ontology annotations

The process in which a guanine at position 34 of a tRNA is post-transcriptionally modified. The wobble nucleoside of the tRNA sequence  (position 34) corresponds to the first position of the anticodon.

Identifier: GO:0002099
Parent terms: is a tRNA wobble base modification
Child terms with annotated genes: tRNA queuosine(34) biosynthetic process (2)
Aspect: biological process
Evidence codes: IBA biological aspect of ancestor; IEA electronic annotation; ISO sequence orthology

Genes annotated directly (4):
- Qtrt1 (queuine tRNA-ribosyltransferase catalytic subunit 1): involved in, IEA; ISO
- Qtman (queuosine-tRNA mannosyltransferase): involved in, ISO
- Qtrt2 (queuine tRNA-ribosyltransferase accessory subunit 2): involved in, IEA; ISO
- Qtgal (queuosine-tRNA galactosyltransferase): involved in, IBA; IEA; ISO

Further genes annotated to more specific terms (1):
- Slc35f2 (solute carrier family 35, member F2)
